Organism: Mus musculus
Source: miEAA, miRTarBase mature

microRNAs (3):
mmu-miR-374b-5p, mmu-miR-206-3p, mmu-miR-21a-5p

microRNA set: Pdcd10
